Endothelial cells, Heart
Mus musculus, singleCellBase

Subtypes: Lymphatic endothelial cells (LECs); Aortic endothelial cells; Vascular endothelial cellss; Vascular endothelial cells; Endothelial/Endocardial cell; Hematoendothelial Progenitors; Endothelial-to-Mesenchymal Transition cells; EC1 (Endothelial cells 1); Adventitial endothelial cells (ADV-ECs); Endothe
Papers: Single-Cell Transcriptional Profiling Reveals Cellular Diversity and Intercommunication in the Mouse Heart | Single-Cell Transcriptome Analyses Reveal Endothelial cells Heterogeneity in Tumors and Changes following Antiangiogenic Treatment | Endothelial Regeneration of Large Vessels Is a Biphasic Process Driven by Local Cells with Distinct Proliferative Capacities | In situ transcriptome characteristics are lost following culture adaptation of adult cardiac stem cells | Identification of a multipotent Twist2-expressing cell population in the adult heart
Tissue: Heart

Markers, PMID 29346760 (2):
Cdh5, Pecam1

Markers, PMID 29449267 (1):
- Pecam1 (platelet/endothelial cell adhesion molecule 1)

Markers, PMID 30075129 (2):
- Pecam1 (platelet/endothelial cell adhesion molecule 1)
- Cdh5 (cadherin 5)

Markers, PMID 30104715 (1):
Cdh5

Markers, PMID 30127033 (3):
- Eng (endoglin)
- Pecam1 (platelet/endothelial cell adhesion molecule 1)
- vimentin

Markers, PMID 30143541 (1):
- Kdr (kinase insert domain protein receptor)

Markers, PMID 30143541 (1):
Ccl21a

Markers, PMID 30283141 (1):
Ehd3

Markers, PMID 30283141 (4):
- Cav1 (caveolin 1, caveolae protein)
- Cdh5 (cadherin 5)
- Fabp4 (fatty acid binding protein 4, adipocyte)
- Pecam1 (platelet/endothelial cell adhesion molecule 1)

Markers, PMID 30283141 (3):
Cav1, Cdh5, Fabp4

Markers, PMID 30283141 (4):
- Pecam1 (platelet/endothelial cell adhesion molecule 1)
- Cdh5 (cadherin 5)
- Fabp4 (fatty acid binding protein 4, adipocyte)
- Cav1 (caveolin 1, caveolae protein)

Markers, PMID 31341279 (6):
- Adgrf5 (adhesion G protein-coupled receptor F5)
- Pecam1 (platelet/endothelial cell adhesion molecule 1)
- Cdh5 (cadherin 5)
- Plvap (plasmalemma vesicle associated protein)
- Sox17 (SRY (sex determining region Y)-box 17)
- Emcn (endomucin)

Markers, PMID 31341279 (3):
Etv2, Lmo2, Tal1

Markers, PMID 31341279 (6):
Gata4, Hand2, Msx1, Nfatc1, Smad6, Tbx20

Markers, PMID 30912746 (2):
Kdr, Pecam1

Markers, PMID 30943771 (6):
- Cldn5 (claudin 5)
- Egfl7 (EGF-like domain 7)
- Esam (endothelial cell-specific adhesion molecule)
- Icam2 (intercellular adhesion molecule 2)
- Pecam1 (platelet/endothelial cell adhesion molecule 1)
- Tm4sf1 (transmembrane 4 superfamily member 1)

Markers, PMID 30943771 (1):
- Pecam1 (platelet/endothelial cell adhesion molecule 1)

Markers, PMID 31142541 (1):
- Pecam1 (platelet/endothelial cell adhesion molecule 1)

Markers, PMID 31146585 (5):
Ccl21a, Cytl1, Fabp4, Gpihbp1, Pecam1

Markers, PMID 31146585 (5):
- Ccl21a (C-C motif chemokine ligand 21 (serine))
- Cytl1 (cytokine-like 1)
- Fabp4 (fatty acid binding protein 4, adipocyte)
- Gpihbp1 (GPI-anchored HDL-binding protein 1)
- Pecam1 (platelet/endothelial cell adhesion molecule 1)

Markers, PMID 31146585 (5):
- Cytl1 (cytokine-like 1)
- Pecam1 (platelet/endothelial cell adhesion molecule 1)
- Ccl21a (C-C motif chemokine ligand 21 (serine))
- Fabp4 (fatty acid binding protein 4, adipocyte)
- Gpihbp1 (GPI-anchored HDL-binding protein 1)

Markers, PMID 31231540 (1):
Pecam1

Markers, PMID 31572976 (1):
- Pecam1 (platelet/endothelial cell adhesion molecule 1)

Markers, PMID 31723062 (1):
- NA

Markers, PMID 31723062 (1):
NA

Markers, PMID 31723062 (1):
NA

Markers, PMID 31723062 (38):
- Lrmda (leucine rich melanocyte differentiation associated)
- Cd200 (CD200 molecule)
- Chrm3 (cholinergic receptor, muscarinic 3, cardiac)
- 9530026P05Rik (RIKEN cDNA 9530026P05 gene)
- Csga
- Arhgap31 (Rho GTPase activating protein 31)
- Atp1b3 (ATPase, Na+/K+ transporting, beta 3 polypeptide)
- Cdh11 (cadherin 11)
- Arhgef3 (Rho guanine nucleotide exchange factor 3)
- Col5a2 (collagen, type V, alpha 2)
- Crip1 (cysteine-rich protein 1)
- Cgnl1 (cingulin-like 1)
- Garre1 (granule associated Rac and RHOG effector 1)
- Crip2 (cysteine rich protein 2)
- Bsg (basigin)
- Cd81 (CD81 antigen)
- Apoe (apolipoprotein E)
- Cox6a1 (cytochrome c oxidase subunit 6A1)
- Crim1 (cysteine rich transmembrane BMP regulator 1)
- Cfh (complement component factor h)
- A930011G23Rik (RIKEN cDNA A930011G23 gene)
- App (amyloid beta precursor protein)
- Bmp6 (bone morphogenetic protein 6)
- Asxl2 (ASXL transcriptional regulator 2)
- Cd9 (CD9 antigen)
- Clic1 (chloride intracellular channel 1)
- Bgn (biglycan)
- Aplp2 (amyloid beta precursor-like protein 2)
- Bmx (BMX non-receptor tyrosine kinase)
- Akt3 (Akt serine/threonine kinase 3)
- Acer2 (alkaline ceramidase 2)
- Bace2 (beta-site APP-cleaving enzyme 2)
- Calm2 (calmodulin 2)
- Cped1 (cadherin-like and PC-esterase domain containing 1)
- Cpe (carboxypeptidase E)
- Bmpr2 (bone morphogenetic protein receptor type 2)
- Airn (antisense Igf2r RNA)
- 9330175M20Rik (RIKEN cDNA 9330175M20 gene)

Markers, PMID 31723062 (36):
- Cd36 (CD36 molecule)
- Garre1 (granule associated Rac and RHOG effector 1)
- Ccdc85a (coiled-coil domain containing 85A)
- Col4a2 (collagen, type IV, alpha 2)
- Arhgef3 (Rho guanine nucleotide exchange factor 3)
- Tcim (transcriptional and immune response regulator)
- Cd200 (CD200 molecule)
- Atxn1 (ataxin 1)
- Cox6a1 (cytochrome c oxidase subunit 6A1)
- App (amyloid beta precursor protein)
- Cd81 (CD81 antigen)
- Cav1 (caveolin 1, caveolae protein)
- Arhgap31 (Rho GTPase activating protein 31)
- Cd9 (CD9 antigen)
- Cdh13 (cadherin 13)
- 4930448N21Rik (RIKEN cDNA 4930448N21 gene)
- Arhgap18 (Rho GTPase activating protein 18)
- Calm1 (calmodulin 1)
- Crip1 (cysteine-rich protein 1)
- Cdh5 (cadherin 5)
- Col4a1 (collagen, type IV, alpha 1)
- Adgrl4 (adhesion G protein-coupled receptor L4)
- Arl15 (ADP-ribosylation factor-like 15)
- Adgrl2 (adhesion G protein-coupled receptor L2)
- Edaradd (EDAR associated via death domain)
- 9330175M20Rik (RIKEN cDNA 9330175M20 gene)
- Ablim1 (actin-binding LIM protein 1)
- Bsg (basigin)
- B2m (beta-2 microglobulin)
- Apbb2 (amyloid beta precursor protein binding family B member 2)
- Actg1 (actin, gamma, cytoplasmic 1)
- Actb (actin, beta)
- Aqp1 (aquaporin 1)
- Cox6c (cytochrome c oxidase subunit 6C)
- 4921511C10Rik (RIKEN cDNA 4921511C10 gene)
- Adgrf5 (adhesion G protein-coupled receptor F5)

Markers, PMID 31723062 (33):
- Adam10 (a disintegrin and metallopeptidase domain 10)
- Aqp1 (aquaporin 1)
- Atp11c (ATPase, class VI, type 11C)
- 1700025G04Rik (RIKEN cDNA 1700025G04 gene)
- Abhd17b (abhydrolase domain containing 17B)
- Cd9 (CD9 antigen)
- Cmip (c-Maf inducing protein)
- Dapk2 (death-associated protein kinase 2)
- Adamtsl1 (ADAMTS-like 1)
- Crim1 (cysteine rich transmembrane BMP regulator 1)
- Asap1 (ArfGAP with SH3 domain, ankyrin repeat and PH domain1)
- Cldn5 (claudin 5)
- Cpne8 (copine VIII)
- 4930448N21Rik (RIKEN cDNA 4930448N21 gene)
- Csgalnact1 (chondroitin sulfate N-acetylgalactosaminyltransferase 1)
- Ccser1 (coiled-coil serine rich 1)
- Aplp2 (amyloid beta precursor-like protein 2)
- 9330175M20Rik (RIKEN cDNA 9330175M20 gene)
- Dennd4a (DENN domain containing 4A)
- Ccl21a (C-C motif chemokine ligand 21 (serine))
- Dab2 (disabled 2, mitogen-responsive phosphoprotein)
- 4930578G10Rik (RIKEN cDNA 4930578G10 gene)
- Cp (ceruloplasmin)
- App (amyloid beta precursor protein)
- D5Ertd615e (DNA segment, Chr 5, ERATO Doi 615, expressed)
- Garre1 (granule associated Rac and RHOG effector 1)
- Chrm3 (cholinergic receptor, muscarinic 3, cardiac)
- Calcrl (calcitonin receptor-like)
- Ctdspl (CTD small phosphatase like)
- Cped1 (cadherin-like and PC-esterase domain containing 1)
- Arhgap29 (Rho GTPase activating protein 29)
- Abi3bp (ABI family member 3 binding protein)
- Arap3 (ArfGAP with RhoGAP domain, ankyrin repeat and PH domain 3)

Markers, PMID 32013057 (36):
- Cd163 (CD163 antigen)
- Rnf180 (ring finger protein 180)
- Epsti1 (epithelial stromal interaction 1)
- Adgre1 (adhesion G protein-coupled receptor E1)
- Frmd4b (FERM domain containing 4B)
- Dclre1c (DNA cross-link repair 1C)
- Kcnip4 (Kv channel interacting protein 4)
- Spi1 (Spi-1 proto-oncogene)
- Mtss1 (MTSS I-BAR domain containing 1)
- Pik3ap1 (phosphoinositide-3-kinase adaptor protein 1)
- Dab2 (disabled 2, mitogen-responsive phosphoprotein)
- Tbxas1 (thromboxane A synthase 1, platelet)
- Mctp1 (multiple C2 domains, transmembrane 1)
- Inpp5d (inositol polyphosphate-5-phosphatase D)
- Dock2 (dedicator of cyto-kinesis 2)
- Mrc1 (mannose receptor, C type 1)
- Ctsc (cathepsin C)
- Iqgap2 (IQ motif containing GTPase activating protein 2)
- Kitl (kit ligand)
- Ikzf1 (IKAROS family zinc finger 1)
- Syk (spleen tyrosine kinase)
- Myo1f (myosin IF)
- Slc7a8 (solute carrier family 7 (cationic amino acid transporter, y+ system), member 8)
- Lcp1 (lymphocyte cytosolic protein 1)
- Runx1 (runt related transcription factor 1)
- Pstpip2 (proline-serine-threonine phosphatase-interacting protein 2)
- Cd86 (CD86 antigen)
- Ly86 (lymphocyte antigen 86)
- Aoah (acyloxyacyl hydrolase)
- Ptprj (protein tyrosine phosphatase receptor type J)
- Cyrib (CYFIP related Rac1 interactor B)
- Ptprc (protein tyrosine phosphatase receptor type C)
- Tnfrsf11a (tumor necrosis factor receptor superfamily, member 11a, NFKB activator)
- Cmah (cytidine monophospho-N-acetylneuraminic acid hydroxylase)
- Pde3b (phosphodiesterase 3B, cGMP-inhibited)
- Zeb2 (zinc finger E-box binding homeobox 2)

Markers, PMID 32013057 (37):
- Alpk2 (alpha-kinase 2)
- Cdh2 (cadherin 2)
- Ckmt2 (creatine kinase, mitochondrial 2)
- Corin (corin, serine peptidase)
- Cpeb3 (cytoplasmic polyadenylation element binding protein 3)
- Dpf3 (double PHD fingers 3)
- Esrrg (estrogen-related receptor gamma)
- Fgf13 (fibroblast growth factor 13)
- Fhl2 (four and a half LIM domains 2)
- Fhod3 (formin homology 2 domain containing 3)
- Grb14 (growth factor receptor bound protein 14)
- Grm1 (glutamate receptor, metabotropic 1)
- Itgb6 (integrin beta 6)
- Ivns1abp (influenza virus NS1A binding protein)
- Jph2 (junctophilin 2)
- Ldb3 (LIM domain binding 3)
- M
- Mlip (muscular LMNA-interacting protein)
- Myl2 (myosin, light polypeptide 2, regulatory, cardiac, slow)
- Myocd (myocardin)
- Myom1 (myomesin 1)
- Mypn (myopalladin)
- Nexn (nexilin)
- Pcdh7 (protocadherin 7)
- Pde4b (phosphodiesterase 4B, cAMP specific)
- Pde4d (phosphodiesterase 4D, cAMP specific)
- Pde4dip (phosphodiesterase 4D interacting protein (myomegalin))
- Pip5k1b (phosphatidylinositol-4-phosphate 5-kinase, type 1 beta)
- Ppargc1b (peroxisome proliferative activated receptor, gamma, coactivator 1 beta)
- Prdm16 (PR domain containing 16)
- Rbfox1 (RNA binding protein, fox-1 homolog (C. elegans) 1)
- Rcan2 (regulator of calcineurin 2)
- Ryr2 (ryanodine receptor 2, cardiac)
- Sorbs1 (sorbin and SH3 domain containing 1)
- Sorbs2 (sorbin and SH3 domain containing 2)
- Tnnt2 (troponin T2, cardiac)
- Trdn (triadin)

Markers, PMID 32013057 (35):
Adgrl2 Adgrl4 B4galnt2 Ccdc85a D5Ertd615e Eepd1 Fgd5 Fli1 Flt1 Hdac9 Itga6 Kcnc2 Kirrel3 Kitl Lims2 Mcf2l Meox2 Mgat4a Mgll Nav3 Pecam1 Pkp4 Podxl Prkch Ptprb
Ptprg Rasa4 Rasgrf2 Sema6a Shank3 Slc6a6 Slfn3 Tmtc2 Vegfc Zbtb46

Markers, PMID 32013057 (36):
Arhgap45, Arhgef18, Ccnd3, Cd226, Cd247, Cmah, Coro2a, Dgka, Dock2, Emb, Ets1, Foxp1, Ikzf1, Ikzf3, Il18r1, Il7r, Iqgap2, Itga4, Itk, Kcnq5, Lef1, Ms4a6b, Myo1f, Pde3b, Peli1,
Pik3r5, Prkcq, Ptprc, Rasgrp1, Rhoh, Ripor2, Runx1, Satb1, Sidt1, Slamf6, Tcf7

Markers, PMID 32130914 (2):
Pecam1 Fabp4

Markers, PMID 32130914 (2):
Lyve1, Cldn5

Markers, PMID 32384695 (5):
- Cd52 (CD52 antigen)
- Arthgap45
- Gimap3 (GTPase, IMAP family member 3)
- Ms4a4b (membrane-spanning 4-domains, subfamily A, member 4B)
- Il7r (interleukin 7 receptor)

Markers, PMID 32384695 (4):
- Ccl21a (C-C motif chemokine ligand 21 (serine))
- Flt4 (FMS-like tyrosine kinase 4)
- Mmrn1 (multimerin 1)
- Reln (reelin)

Markers, PMID 32431172 (2):
- Cd34 (CD34 antigen)
- Dcn (decorin)

Markers, PMID 32521264 (3):
Cdh5, Pecam1, Klf2

Markers, PMID 32621799 (9):
- Cdh5 (cadherin 5)
- Cldh5
- Ctla2a (cytotoxic T lymphocyte-associated protein 2 alpha)
- Egfl7 (EGF-like domain 7)
- Fabp4 (fatty acid binding protein 4, adipocyte)
- Igfbp3 (insulin-like growth factor binding protein 3)
- Pecam1 (platelet/endothelial cell adhesion molecule 1)
- Plvap (plasmalemma vesicle associated protein)
- Ramp2 (receptor (calcitonin) activity modifying protein 2)

Markers, PMID 32668254 (2):
- Claudin-5
- Egfl7 (EGF-like domain 7)

Markers, PMID 32674599 (4):
- Cdh5 (cadherin 5)
- Nos3 (nitric oxide synthase 3, endothelial cell)
- Pecam1 (platelet/endothelial cell adhesion molecule 1)
- Vwf (Von Willebrand factor)

Markers, PMID 32689904 (4):
- Cdh5 (cadherin 5)
- Pecam1 (platelet/endothelial cell adhesion molecule 1)
- Tie1 (tyrosine kinase with immunoglobulin-like and EGF-like domains 1)
- Kdr (kinase insert domain protein receptor)

Markers, PMID 32689904 (4):
- Cdh5 (cadherin 5)
- Kdr (kinase insert domain protein receptor)
- Pecam1 (platelet/endothelial cell adhesion molecule 1)
- Tie1 (tyrosine kinase with immunoglobulin-like and EGF-like domains 1)

Markers, PMID 32698686 (5):
Ccl21a, Cldn5, Ctla2a, Nts, Pecam1

Markers, PMID 32962412 (1):
- Vcam1 (vascular cell adhesion molecule 1)

Markers, PMID 33176168 (3):
- Cd34 (CD34 antigen)
- Cdh5 (cadherin 5)
- Kdr (kinase insert domain protein receptor)
